# FMR1 (fragile X messenger ribonucleoprotein 1)

Organism: Homo sapiens
Source: ChIP-Atlas target genes
Method: ChIP-seq peaks within 1 kb of the transcription start site, averaged over public experiments; at most 1,000 genes are listed

Genes ranked by mean peak score (63):
MGAT4C, SEC22B, GJB7, CDKL5, ELAPOR2, R3HDM4, GABRR1, ABCA5, ZNRF2, FAM177A1, PPA2, ZPLD1, CDYL, TTC3, FANK1, FGGY, NACA2, EPCIP, PDE11A, ILDR1, TOP1, SHOC1, PRKG2, PLRG1, OSGIN2,
USP17L15, OR2A4, DHX32, MED30, SPACA1, PKIB, ZC3H11A, SLC45A2, GTF2A2, CALHM4, RNF138, SPATA16, DDX4, TRIM64B, JAK2, CRTAM, UBXN2B, TMEM131, PRKACB, CADM2, TP53I3, G2E3, C8B, APP, MAP1B,
KCND2, KCNMA1, GRIA1, DLG3, MBP, MPP3, GRIN2B, PCDH10, TXNRD1, NTF3, HBS1L, EEF1A2, EEF1A1
